Organism: Homo sapiens
Source: Harmonizome dataset CTD Gene-Chemical Interactions
Set type: chemical
Association: gene-chemical associations by manual literature curation
Measurement: association by literature curation

Genes (25):
- TNFSF10 (TNF superfamily member 10)
- HMOX1 (heme oxygenase 1)
- CASP9 (caspase 9)
- ATM (ATM serine/threonine kinase)
- CASP6 (caspase 6)
- MAPK9 (mitogen-activated protein kinase 9)
- BAX (BCL2 associated X, apoptosis regulator)
- BCL2 (BCL2 apoptosis regulator)
- PARP1 (poly(ADP-ribose) polymerase 1)
- CASP8 (caspase 8)
- TNF (tumor necrosis factor)
- BAK1 (BCL2 antagonist/killer 1)
- TP53 (tumor protein p53)
- TNFRSF10B (TNF receptor superfamily member 10b)
- CYCS (cytochrome c, somatic)
- PRODH (proline dehydrogenase 1)
- BID (BH3 interacting domain death agonist)
- EIF2A (eukaryotic translation initiation factor 2A)
- CASP3 (caspase 3)
- PRKDC (protein kinase, DNA-activated, catalytic subunit)
- MAPK8 (mitogen-activated protein kinase 8)
- DDIT3 (DNA damage inducible transcript 3)
- UBE2I (ubiquitin conjugating enzyme E2 I)
- TSC22D3 (TSC22 domain family member 3)
- SNRNP70 (small nuclear ribonucleoprotein U1 subunit 70)

Gene set: benzyloxycarbonyl-isoleucyl-glutamyl-threonyl-aspartic acid fluoromethyl ketone
Link: http://ctdbase.org/detail.go?type=chem&acc=C403753
